GO term: molybdopterin cofactor binding
Species: Arabidopsis thaliana
Database: Gene Ontology annotations
Description: Binding to a molybdopterin cofactor (Moco), essential for the catalytic activity of some enzymes, e.g. sulfite oxidase, xanthine dehydrogenase, and aldehyde oxidase. The cofactor consists of a mononuclear molybdenum (Mo-molybdopterin) or tungsten ion (W-molybdopterin) coordinated by one or two molybdopterin ligands.
Identifier: GO:0043546
Synonyms: Moco binding
Parent terms: is a binding
Aspect: molecular function
Evidence codes: IBA biological aspect of ancestor; IEA electronic annotation

Genes annotated directly (3):
- NIA1 (nitrate reductase 1): enables, IEA
- NIA2 (nitrate reductase 2): enables, IEA
- SOX (sulfite oxidase): enables, IBA
